PD232712
Homo sapiens, Probes & Drugs

Targets (13):
- ALDH1A1 (aldehyde dehydrogenase 1 family member A1): biochemical pActivity 4.7
- ALOX15 (arachidonate 15-lipoxygenase): biochemical pActivity 4.4
- CASP1 (caspase 1): biochemical pActivity 4.6
- CASP7 (caspase 7): biochemical pActivity 4.6
- HBB (hemoglobin subunit beta): biochemical pActivity 4.9
- KMT2A (lysine methyltransferase 2A): biochemical pActivity 4.65
- LEF: biochemical pActivity 5.4
- MAPT (microtubule associated protein tau): biochemical pActivity 4.85
- MEN1 (menin 1): biochemical pActivity 4.65
- RORC (RAR related orphan receptor C): biochemical pActivity 4.7
- SKA: biochemical pActivity 4.96
- TGR: biochemical pActivity 4.65
- USP2 (ubiquitin specific peptidase 2): biochemical pActivity 5.4
